Organism: Homo sapiens
Source: Enrichr library lncHUB lncRNA Co-Expression
Set type: genes whose expression correlates most with the named gene across public RNA-seq samples
Resource: https://amp.pharm.mssm.edu/lnchub/

Genes (100):
- ABCC11 (ATP binding cassette subfamily C member 11)
- ACTN3 (actinin alpha 3)
- APBB2 (amyloid beta precursor protein binding family B member 2)
- APPBP2 (amyloid beta precursor protein binding protein 2)
- ATOSA (atos homolog A)
- BCL2 (BCL2 apoptosis regulator)
- BMI1 (BMI1 proto-oncogene, polycomb ring finger)
- BMP2K (BMP2 inducible kinase)
- BMPR1B (bone morphogenetic protein receptor type 1B)
- BRWD1 (bromodomain and WD repeat domain containing 1)
- CD79A (CD79a molecule)
- CD79B (CD79b molecule)
- CEP126 (centrosomal protein 126)
- CNPY1 (canopy FGF signaling regulator 1)
- COX6C (cytochrome c oxidase subunit 6C)
- CPA6 (carboxypeptidase A6)
- CPB1 (carboxypeptidase B1)
- DCAF10 (DDB1 and CUL4 associated factor 10)
- EPN3 (epsin 3)
- ESR1 (estrogen receptor 1)
- FBXL7 (F-box and leucine rich repeat protein 7)
- FCRL2 (Fc receptor like 2)
- FGF12 (fibroblast growth factor 12)
- FSIP1 (fibrous sheath interacting protein 1)
- GARIN6 (golgi associated RAB2 interactor family member 6)
- GASK1B (golgi associated kinase 1B)
- GAST (gastrin)
- GATA3 (GATA binding protein 3)
- GFRA1 (GDNF family receptor alpha 1)
- GPATCH2 (G-patch domain containing 2)
- HDC (histidine decarboxylase)
- IFI44L (interferon induced protein 44 like)
- IL6ST (interleukin 6 cytokine family signal transducer)
- INSYN2A (inhibitory synaptic factor 2A)
- IRX5 (iroquois homeobox 5)
- KCNE4 (potassium voltage-gated channel subfamily E regulatory subunit 4)
- LDLRAD3 (low density lipoprotein receptor class A domain containing 3)
- LDLRAD4 (low density lipoprotein receptor class A domain containing 4)
- LNPEP (leucyl and cystinyl aminopeptidase)
- LRBA (LPS responsive beige-like anchor protein)
- LRRC59 (leucine rich repeat containing 59)
- MBTD1 (mbt domain containing 1)
- MED13L (mediator complex subunit 13L)
- MRPS30 (mitochondrial ribosomal protein S30)
- MSS51 (MSS51 mitochondrial translational activator)
- NEBL (nebulette)
- NLRP11 (NLR family pyrin domain containing 11)
- NOTCH2NLA (notch 2 N-terminal like A)
- OR2B2 (olfactory receptor family 2 subfamily B member 2)
- PANK3 (pantothenate kinase 3)
- PARD6B (par-6 family cell polarity regulator beta)
- PATJ (PATJ crumbs cell polarity complex component)
- PBX1 (PBX homeobox 1)
- PCDH10 (protocadherin 10)
- PEX5L (peroxisomal biogenesis factor 5 like)
- PLEKHF2 (pleckstrin homology and FYVE domain containing 2)
- POU5F2 (POU domain class 5, transcription factor 2)
- PPM1D (protein phosphatase, Mg2+/Mn2+ dependent 1D)
- PRDM15 (PR/SET domain 15)
- PRKACB (protein kinase cAMP-activated catalytic subunit beta)
- PSMD12 (proteasome 26S subunit, non-ATPase 12)
- PTRH2 (peptidyl-tRNA hydrolase 2)
- RABEP1 (rabaptin, RAB GTPase binding effector protein 1)
- RALGPS2 (Ral GEF with PH domain and SH3 binding motif 2)
- RHOH (ras homolog family member H)
- RNF139 (ring finger protein 139)
- RNF213 (ring finger protein 213)
- RPS6KB1 (ribosomal protein S6 kinase B1)
- SESN3 (sestrin 3)
- SGCG (sarcoglycan gamma)
- SHOC2 (SHOC2 leucine rich repeat scaffold protein)
- SLC19A2 (solute carrier family 19 member 2)
- SLC30A8 (solute carrier family 30 member 8)
- SMG8 (SMG8 nonsense mediated mRNA decay factor)
- SPATA17 (spermatogenesis associated 17)
- SPOPL (speckle type BTB/POZ protein like)
- TAS2R19 (taste 2 receptor member 19)
- TAS2R30 (taste 2 receptor member 30)
- TAS2R46 (taste 2 receptor member 46)
- TCEAL4 (transcription elongation factor A like 4)
- TLK2 (tousled like kinase 2)
- TNFRSF13B (TNF receptor superfamily member 13B)
- TOB1 (transducer of ERBB2, 1)
- TRPS1 (transcriptional repressor GATA binding 1)
- TTC6 (tetratricopeptide repeat domain 6)
- TULP4 (TUB like protein 4)
- TYW2 (tRNA wybutosine-synthesizing protein 2)
- VMP1 (vacuole membrane protein 1)
- VPS13B (vacuolar protein sorting 13 homolog B)
- ZBTB37 (zinc finger and BTB domain containing 37)
- ZFX (zinc finger protein X-linked)
- ZNF217 (zinc finger protein 217)
- ZNF442 (zinc finger protein 442)
- ZNF552 (zinc finger protein 552)
- ZNF587 (zinc finger protein 587)
- ZNF587B (zinc finger protein 587B)
- ZNF652 (zinc finger protein 652)
- ZNF678 (zinc finger protein 678)
- ZNF814 (zinc finger protein 814)
- ZNF91 (zinc finger protein 91)

Gene set: LINC00362
